regulation of defecation
Mus musculus, Gene Ontology annotations

Any process that modulates the frequency, rate or extent of defecation.

Identifier: GO:2000292
Parent terms: is a regulation of digestive system process; is a regulation of excretion
Regulates: regulates defecation
Child terms with annotated genes: negative regulation of defecation (2)
Aspect: biological process
Evidence codes: IDA direct assay

Genes annotated directly (2):
- Drd2 (dopamine receptor D2): involved in, IDA PMID:40441153
- Ghsr (growth hormone secretagogue receptor): involved in, IDA PMID:40441153

Further genes annotated to more specific terms (2):
Crhr2, Npsr1
